TMF1
Homo sapiens, miEAA, NPInter mature

microRNAs (63):
- hsa-miR-942-5p
- hsa-miR-302b-3p
- hsa-miR-92a-1-5p
- hsa-miR-1283
- hsa-miR-3148
- hsa-miR-1251-5p
- hsa-miR-21-3p
- hsa-miR-548g-3p
- hsa-miR-302d-3p
- hsa-miR-664a-3p
- hsa-miR-4262
- hsa-miR-181d-5p
- hsa-miR-362-5p
- hsa-miR-548j-5p
- hsa-miR-377-3p
- hsa-miR-576-3p
- hsa-miR-4328
- hsa-miR-363-3p
- hsa-miR-224-3p
- hsa-miR-150-3p
- hsa-miR-5590-3p
- hsa-miR-410-3p
- hsa-miR-142-3p
- hsa-miR-186-3p
- hsa-miR-548i
- hsa-miR-33a-3p
- hsa-miR-548b-3p
- hsa-miR-216b-5p
- hsa-miR-548h-5p
- hsa-miR-181b-5p
- hsa-miR-607
- hsa-miR-25-3p
- hsa-miR-590-3p
- hsa-miR-561-3p
- hsa-miR-146a-3p
- hsa-miR-367-3p
- hsa-miR-221-3p
- hsa-miR-557
- hsa-miR-3145-3p
- hsa-miR-1305
- hsa-miR-3163
- hsa-miR-513b-5p
- hsa-miR-1185-5p
- hsa-miR-507
- hsa-miR-331-3p
- hsa-miR-548c-3p
- hsa-miR-181c-3p
- hsa-miR-4324
- hsa-miR-376c-3p
- hsa-miR-543
- hsa-miR-559
- hsa-miR-384
- hsa-miR-181a-3p
- hsa-miR-101-3p
- hsa-miR-651-5p
- hsa-miR-32-3p
- hsa-miR-548a-5p
- hsa-miR-548w
- hsa-miR-2054
- hsa-miR-92b-3p
- hsa-miR-148a-3p
- hsa-miR-877-3p
- hsa-miR-548d-3p
